Gene set: Focal facial dermal dysplasia type IV ORPHA:398189
Species: Homo sapiens
Database: Enrichr library Orphanet Augmented 2021
Set type: genes associated with a disease
Resource: http://www.orphadata.org/

Genes (101):
- ASIC2 (acid sensing ion channel subunit 2)
- ATCAY (ATCAY kinesin light chain interacting caytaxin)
- BTBD17 (BTB domain containing 17)
- CACNA1B (calcium voltage-gated channel subunit alpha1 B)
- CACNG7 (calcium voltage-gated channel auxiliary subunit gamma 7)
- CCDC177 (coiled-coil domain containing 177)
- CENPVL1 (centromere protein V like 1)
- CENPVL3 (centromere protein V like 3)
- CHRNB2 (cholinergic receptor nicotinic beta 2 subunit)
- CNMD (chondromodulin)
- CNTN2 (contactin 2)
- CPT1C (carnitine palmitoyltransferase 1C)
- CRABP1 (cellular retinoic acid binding protein 1)
- CRB2 (crumbs cell polarity complex component 2)
- CSMD2 (CUB and Sushi multiple domains 2)
- CYP26A1 (cytochrome P450 family 26 subfamily A member 1)
- CYP26C1 (cytochrome P450 family 26 subfamily C member 1)
- DNALI1 (dynein axonemal light intermediate chain 1)
- DRAXIN (dorsal inhibitory axon guidance protein)
- FAM171A2 (family with sequence similarity 171 member A2)
- FAT3 (FAT atypical cadherin 3)
- FBN3 (fibrillin 3)
- FIGNL2 (fidgetin like 2)
- GAL3ST3 (galactose-3-O-sulfotransferase 3)
- GALNT17 (polypeptide N-acetylgalactosaminyltransferase 17)
- GBX2 (gastrulation brain homeobox 2)
- GDAP1L1 (ganglioside induced differentiation associated protein 1 like 1)
- GPC2 (glypican 2)
- GPR173 (G protein-coupled receptor 173)
- GRID2 (glutamate ionotropic receptor delta type subunit 2)
- GUCA1A (guanylate cyclase activator 1A)
- HCN4 (hyperpolarization activated cyclic nucleotide gated potassium channel 4)
- HES3 (hes family bHLH transcription factor 3)
- HHIPL1 (HHIP like 1)
- HTR1B (5-hydroxytryptamine receptor 1B)
- IGDCC3 (immunoglobulin superfamily DCC subclass member 3)
- IGFBPL1 (insulin like growth factor binding protein like 1)
- IGLON5 (IgLON family member 5)
- JPH3 (junctophilin 3)
- KCNS1 (potassium voltage-gated channel modifier subfamily S member 1)
- LHX5 (LIM homeobox 5)
- LIN28A (lin-28 RNA binding posttranscriptional regulator A)
- LRRC55 (leucine rich repeat containing 55)
- MAB21L2 (mab-21 like 2)
- MAGEL2 (MAGE family member L2)
- MEGF10 (multiple EGF like domains 10)
- MYH10 (myosin heavy chain 10)
- NCAN (neurocan)
- NDRG4 (NDRG family member 4)
- NEUROD4 (neuronal differentiation 4)
- NEUROG1 (neurogenin 1)
- NKAIN4 (sodium/potassium transporting ATPase interacting 4)
- NNAT (neuronatin)
- NOVA2 (NOVA alternative splicing regulator 2)
- NXPH2 (neurexophilin 2)
- NYAP1 (neuronal tyrosine phosphorylated phosphoinositide-3-kinase adaptor 1)
- OLIG3 (oligodendrocyte transcription factor 3)
- OTX2 (orthodenticle homeobox 2)
- PAX7 (paired box 7)
- PCDH10 (protocadherin 10)
- PCDH8 (protocadherin 8)
- PCDHGB6 (protocadherin gamma subfamily B, 6)
- PCDHGC4 (protocadherin gamma subfamily C, 4)
- PLEKHG4B (pleckstrin homology and RhoGEF domain containing G4B)
- PLPPR3 (phospholipid phosphatase related 3)
- POU3F4 (POU class 3 homeobox 4)
- PRMT8 (protein arginine methyltransferase 8)
- PTPN5 (protein tyrosine phosphatase non-receptor type 5)
- PTPRS (protein tyrosine phosphatase receptor type S)
- PTPRZ1 (protein tyrosine phosphatase receptor type Z1)
- PURG (purine rich element binding protein G)
- RCOR2 (REST corepressor 2)
- RND2 (Rho family GTPase 2)
- SALL3 (spalt like transcription factor 3)
- SAMD14 (sterile alpha motif domain containing 14)
- SCN8A (sodium voltage-gated channel alpha subunit 8)
- SCRT2 (scratch family transcriptional repressor 2)
- SCUBE3 (signal peptide, CUB domain and EGF like domain containing 3)
- SELENOV (selenoprotein V)
- SEMA5B (semaphorin 5B)
- SKIDA1 (SKI/DACH domain containing 1)
- SKOR2 (SKI family transcriptional corepressor 2)
- SOX1 (SRY-box transcription factor 1)
- SOX2 (SRY-box transcription factor 2)
- SOX21 (SRY-box transcription factor 21)
- SOX3 (SRY-box transcription factor 3)
- ST6GAL2 (ST6 beta-galactoside alpha-2,6-sialyltransferase 2)
- SULT4A1 (sulfotransferase family 4A member 1)
- SYN3 (synapsin III)
- TMEFF1 (transmembrane protein with EGF like and two follistatin like domains 1)
- TMEM151B (transmembrane protein 151B)
- TMEM200C (transmembrane protein 200C)
- TMEM35A (transmembrane protein 35A)
- TRPM3 (transient receptor potential cation channel subfamily M member 3)
- TSPYL3 (TSPY like 3)
- TTYH1 (tweety family member 1)
- TUNAR (transmembrane neural differentiation associated intracellular calcium regulator)
- WSCD1 (WSC domain sialate O sulfotransferase 1)
- ZDHHC22 (zDHHC palmitoyltransferase 22)
- ZFR2 (zinc finger RNA binding protein 2)
- ZIC3 (Zic family zinc finger 3)
